pre-miRNA processing
Homo sapiens, Gene Ontology annotations

A process involved in the conversion of a pre-microRNA transcript into a mature microRNA molecule.

Identifier: GO:0031054
Synonyms: pre-microRNA processing
Parent terms: is a miRNA processing
Aspect: biological process
Evidence codes: IBA biological aspect of ancestor; IDA direct assay; IEA electronic annotation; IMP mutant phenotype

Genes annotated directly (14):
- ADAR (adenosine deaminase RNA specific): acts upstream of or within, IDA PMID:23622242
- AGO1 (argonaute RISC component 1): involved in, IDA PMID:19966796; IBA; IEA
- AGO2 (argonaute RISC catalytic component 2): involved in, IDA PMID:16424907; IDA PMID:17671087; IDA PMID:18178619; IDA PMID:19966796; 2 more
- AGO3 (argonaute RISC catalytic component 3): involved in, IDA PMID:19966796; IBA; IEA
- AGO4 (argonaute RISC component 4): involved in, IDA PMID:19966796; IBA; IEA
- BCDIN3D (BCDIN3 domain containing RNA methyltransferase): involved in, IDA (has output RNAcentral:URS00002F8148_9606; has output RNAcentral:URS00003B7674_9606) PMID:33664453
- DICER1 (dicer 1, ribonuclease III): involved in, IDA PMID:15973356; IDA PMID:16357216; IDA PMID:18178619; IDA PMID:23661684; 3 more
- DROSHA (drosha ribonuclease III): involved in, IEA; IBA
- LIN28A (lin-28 RNA binding posttranscriptional regulator A): involved in, IMP PMID:19703396; IBA; IEA
- LIN28B (lin-28 RNA binding posttranscriptional regulator B): involved in, IMP PMID:19703396; IBA; IEA
- PRKRA (protein activator of interferon induced protein kinase EIF2AK2): involved in, IDA PMID:16424907; IDA PMID:23661684; IEA
- TARBP2 (TARBP2 subunit of RISC loading complex): involved in, IDA PMID:15973356; IDA PMID:16357216; IDA PMID:16424907; IDA PMID:18178619; 2 more
- TUT4 (terminal uridylyl transferase 4): involved in, IMP PMID:19703396; IDA PMID:25979828; IEA
- TUT7 (terminal uridylyl transferase 7): involved in, IDA PMID:25979828; IEA

Complexes and other annotated entities (2):
- RISC-loading complex, PRKRA variant: involved in, IDA PMID:23661684
- RISC-loading complex, TARBP2 variant: involved in, IDA PMID:18178619; IDA PMID:23661684
